interleukin-2 binding (GO:0019976)
Mus musculus, miEAA, GO Annotations indirect mature

microRNAs (1):
- mmu-miR-210-3p
